Organism: Gallus gallus
Source: Gene Ontology annotations
Aspect: biological process
Further genes annotated only to more specific terms: 546
Evidence codes: IEA electronic annotation

Genes annotated directly: involved in, IEA (15):
- APLP2 (amyloid beta precursor like protein 2)
- APP (amyloid beta precursor protein)
- BAK1 (BCL2 antagonist/killer 1)
- BANK1 (B-cell scaffold protein with ankyrin repeats 1)
- CDK5RAP1 (CDK5 regulatory subunit associated protein 1)
- CUL4A (cullin 4A)
- EIF2AK4 (eukaryotic translation initiation factor 2 alpha kinase 4)
- PINK1 (PTEN induced putative kinase 1)
- PLXNB2 (plexin B2)
- PM20D2 (peptidase M20 domain containing 2)
- PPP1R15B (protein phosphatase 1 regulatory subunit 15B)
- SNX12 (sorting nexin 12)
- SNX3 (sorting nexin 3)
- TRIB1 (tribbles pseudokinase 1)
- VPS35 (VPS35 retromer complex component)

GO term: regulation of protein metabolic process
Any process that modulates the frequency, rate or extent of the chemical reactions and pathways involving a protein.
Identifier: GO:0051246
Synonyms: regulation of protein metabolism
Parent terms: is a regulation of macromolecule metabolic process; is a regulation of primary metabolic process
Regulates: regulates protein metabolic process
Child terms with annotated genes: regulation of translation (183); regulation of proteolysis (56); regulation of protein modification process (123); regulation of granulocyte macrophage colony-stimulating factor production (4); regulation of hepatocyte growth factor production (1); regulation of protein catabolic process (199); regulation of hemoglobin biosynthetic process (5); regulation of lipoprotein metabolic process (3); positive regulation of protein metabolic process (288); negative regulation of protein metabolic process (212); regulation of amyloid precursor protein catabolic process (17); regulation of glycoprotein metabolic process (21); regulation of protein maturation (17); regulation of amyloid fibril formation (9)
